Organism: Mus musculus (genes given as human orthologs)
Source: Harmonizome dataset MPO Gene-Phenotype Associations
Set type: phenotype
Association: gene-phenotype associations from phenotyping studies of knockout mice
Measurement: association by various assays depending on phenotype

Genes (11):
GLRA1 RHO MT-ND6 PROM1 CFH CACNA1F RP1 TYR TSHR ADRB2 KL

Gene set: abnormal b wave amplitude
anomaly in the size (height or maximum displacement) of the b wave as measured in the electroretinogram (Mammalian Phenotype Ontology, MP_0012031)
Link: http://www.informatics.jax.org/searches/Phat.cgi?id=MP:0012031
